Organism: Drosophila melanogaster
Source: Gene Ontology annotations
Aspect: molecular function
Evidence codes: IEA electronic annotation

Genes annotated directly (1):
- fbp (fructose-1,6-bisphosphatase): enables, IEA

Further genes annotated to more specific terms (216):
5PtaseI, aay, Acph-1, Alp1, Alp10, Alp11, Alp12, Alp13, Alp2, Alp4, Alp5, Alp6, Alp7, Alp8, Alp9, alph, angel, Argp, CanA-14F, CanA1, Cdc14, CG10089, CG10352, CG10376, CG10417,
CG10747, CG11050, CG11291, CG11425, CG11426, CG11437, CG11438, CG11474, CG11475, CG11597, CG11619, CG11883, CG12078, CG12091, CG12237, CG12746, CG13197, CG14212, CG14297, CG14883, CG15035, CG15385, CG15528, CG15533, CG15534,
CG15739, CG15743, CG15771, CG1637, CG16717, CG17026, CG17027, CG17028, CG17029, CG17192, CG17294, CG17598, CG17746, CG18135, CG18662, CG2680, CG2818, CG2921, CG31717, CG31924, CG32052, CG32487, CG32488, CG3376, CG34183,
CG3632, CG3942, CG4161, CG42271, CG42327, CG5171, CG5556, CG5561, CG5565, CG5567, CG5577, CG5828, CG5895, CG6051, CG6656, CG6707, CG6805, CG6962, CG7115, CG7378, CG7789, CG8584, CG9389, CG9391, CG9394,
CG9449, CG9451, CG9452, CG9784, CG9801, cN-IIIB, csw, cu, Dd, dnc, EDTP, Enoph, Epp, eya, fal, Fcp1, Fic, fig, FIG4, flw, G6P, gkt, Gs1l, hzg, INPP5E,
Ipp, janA, janB, Lar, laza, Lpin, Mesh1, Mipp1, Mipp2, Mkp, MKP-4, Mkp3, mod(mdg4), Mppe, mRNA-cap, mtm, Mtmr6, mts, Nil, norpA, nSMase, Nt5a, Nt5b, Nt5c, NT5E-2,
ocn, Ocrl, Pde11, Pde1c, Pde6, Pde8, Pde9, Pdp, Pfrx, Pgam5, Pgam5-2, PGAP5, Phlpp, phu, Plc21C, PLCXD, Pld, pn, PNKP, Pp1-13C, Pp1-87B, Pp1-Y1, Pp1-Y2, Pp1alpha-96A, Pp2B-14D,
Pp2C1, Pp4-19C, PpD3, PpD5, PpD6, Ppm1, PpN58A, PpV, PpY-55A, primo-1, primo-2, PRL-1, Pten, PTP-ER, Ptp10D, Ptp4E, Ptp52F, Ptp61F, Ptp69D, Ptp99A, Ptpmeg, Ptpmeg2, PTPMT1, puc, Rai1,
rdgC, Rrp1, Sac1, sl, sp3, ssh, Ssu72, stg, Synj, Tps1, twe, Ublcp1, veil, wun, wun2, zuc

GO term: phosphoric ester hydrolase activity
Catalysis of the reaction: RPO-R' + H2O = RPOOH + R'H. This reaction is the hydrolysis of any phosphoric ester bond, any ester formed from orthophosphoric acid, O=P(OH)3.
Identifier: GO:0042578
Parent terms: is a hydrolase activity, acting on ester bonds
Child terms with annotated genes: phosphoric diester hydrolase activity (33); phosphatase activity (182); triphosphoric monoester hydrolase activity (1); diphosphoric monoester hydrolase activity (1)
